Organism: Rattus norvegicus
Source: Alliance of Genome Resources disease annotations
Evidence codes: IEA electronic annotation

Associated genes (1):
- Dclre1c (DNA cross-link repair 1C): implicated via orthology, IEA based on DCLRE1C (Hsa), Dclre1c (Mmu)

Disease: severe combined immunodeficiency with sensitivity to ionizing radiation
A severe combined immunodeficiency characterized by being T cell-negative, B cell-negative and natural killer cell-positive with sensitivity to ionizing radiation and that has material basis in mutation in the DCLRE1C gene on chromosome 10p13.
Identifier: DOID:0090012
Synonyms: artemis deficiency; Athabaskan severe combined immunodeficiency; RS-SCID; SCIDA; SCID, Athabascan type; SCID, Athabaskan type
Parent terms: is a autosomal recessive disease; is a severe combined immunodeficiency
